# TG(22:5(7Z,10Z,13Z,16Z,19Z)/20:4(8Z,11Z,14Z,17Z)/22:6(4Z,7Z,10Z,13Z,16Z,19Z))

Organism: Homo sapiens
Source: Harmonizome dataset HMDB Metabolites of Enzymes
Set type: metabolite
Association: protein-metabolite associations by manual literature curation
Measurement: association by literature curation

Genes (34):
SLC27A1 PNPLA4 MOGAT2 DGAT1 MOGAT1 LIPF LPL LIPC CETP LIPG CPT2 PNLIPRP1 CEL LIPE P4HB PNLIP PNLIPRP2 PNPLA3 PLB1 APOA4 APOB APOA1 MGLL CPT1A MTTP
CES1 APOC3 CD36 MOGAT3 DGAT2 CPT1B APOE LIPA APOA5

Link: http://www.hmdb.ca/metabolites/HMDB55880
